# U73166.2

Organism: Homo sapiens
Source: miEAA, NPInter mature

microRNAs (19):
- hsa-miR-103a-2-5p
- hsa-miR-10a-3p
- hsa-miR-10b-3p
- hsa-miR-1197
- hsa-miR-185-3p
- hsa-miR-188-3p
- hsa-miR-204-3p
- hsa-miR-205-5p
- hsa-miR-211-3p
- hsa-miR-34a-3p
- hsa-miR-34c-5p
- hsa-miR-370-3p
- hsa-miR-4306
- hsa-miR-449a
- hsa-miR-449b-3p
- hsa-miR-4644
- hsa-miR-665
- hsa-miR-6866-3p
- hsa-miR-6893-3p
